distal myopathy with rimmed vacuoles
Homo sapiens, Alliance of Genome Resources disease annotations

A distal myopathy that is characterized by adult onset of muscle weakness affecting the distal upper and lower limbs, which may result in walking difficulties, as well as proximal weakness of the shoulder girdle muscles and that has material basis in by heterozygous mutation in the SQSTM1 gene on chromosome 5q35.

Identifier: DOID:0081363
Synonyms: distal myopathy, with or without rimmed vacuoles
Parent terms: is a autosomal dominant disease; is a distal myopathy
Evidence codes: IAGP association of genotype and phenotype

Associated genes (1):
- SQSTM1 (sequestosome 1): implicated, IAGP
